negative regulation of neurotrophin production
Homo sapiens, Gene Ontology annotations

Any process that stops, prevents, or reduces the frequency, rate, or extent of production of a neurotrophin.

Identifier: GO:0032900
Synonyms: down regulation of neurotrophin production; down-regulation of neurotrophin production; downregulation of neurotrophin production
Parent terms: is a regulation of neurotrophin production; is a negative regulation of multicellular organismal process
Regulates: negatively regulates neurotrophin production
Aspect: biological process
Evidence codes: IEA electronic annotation

Genes annotated directly (1):
- ADORA1 (adenosine A1 receptor): involved in, IEA
